Disease: Calcium Oxalate Nephrolithiasis 1
Species: Rattus norvegicus
Database: Rat Genome Database disease ontology annotations
Description: A calcium oxalate nephrolithiasis caused by compound heterozygous mutation in the SLC26A1 gene on chromosome 4p16.
Identifier: DOID:9001652
Synonyms: CAON1; SLC26A1-RELATED CONDITION
Parent terms: is a calcium oxalate nephrolithiasis
Evidence codes: ISO sequence orthology

Genes annotated directly (1):
- Slc26a1 (solute carrier family 26 member 1): ISO from OMIM
